Pongo pygmaeus: curated Gene Ontology annotations (part 3 of 3)
Source: UniProt-GOA
Evidence codes: IDA direct assay; ISS sequence or structural similarity

RNA binding (molecular function, GO:0003723)
- NR0B1: enables, ISS

RNA nuclease activity (molecular function, GO:0004540)
- RNASE2: enables, IDA PMID:9826755
- ANG: enables, ISS

RNA polymerase II cis-regulatory region sequence-specific DNA binding (molecular function, GO:0000978)
- SOX9: enables, ISS

RNA polymerase binding (molecular function, GO:0070063)
- BRCA1: enables, ISS

Rab GDP-dissociation inhibitor activity (molecular function, GO:0005093)
- GDI1: enables, ISS

acetylcholine binding (molecular function, GO:0042166)
- CHRM3: enables, ISS

actin binding (molecular function, GO:0003779)
- ANG: enables, ISS

alpha-(1,2)-fucosyltransferase activity (molecular function, GO:0031127)
- FUT2: enables, ISS

ammonium channel activity (molecular function, GO:0008519)
- RHBG: enables, ISS
- RHAG: enables, ISS

amyloid-beta binding (molecular function, GO:0001540)
- APOE: enables, ISS

apolipoprotein binding (molecular function, GO:0034185)
- PCSK9: enables, ISS

calcium ion binding (molecular function, GO:0005509)
- GJB2: enables, ISS
- SELL: enables, ISS

carbon dioxide transmembrane transporter activity (molecular function, GO:0035379)
- RHBG: enables, ISS

chromatin DNA binding (molecular function, GO:0031490)
- APEX1: enables, ISS

chromatin binding (molecular function, GO:0003682)
- SOX9: enables, ISS
- ATRX: enables, ISS

cis-regulatory region sequence-specific DNA binding (molecular function, GO:0000987)
- SOX9: enables, ISS

class II DNA-(apurinic or apyrimidinic site) endonuclease activity (molecular function, GO:0052720)
- APEX1: enables, ISS

collagen binding (molecular function, GO:0005518)
- ADGRG1: enables, ISS

complement component C5a receptor activity (molecular function, GO:0004878)
- C5AR1: enables, ISS

copper ion binding (molecular function, GO:0005507)
- SOD1: enables, ISS
- ANG: enables, ISS
- PRNP (Major prion protein): enables, ISS

cytidine deaminase activity (molecular function, GO:0004126)
- APOBEC3G: enables, ISS
- APOBEC3H: enables, ISS

cytochrome-c oxidase activity (molecular function, GO:0004129)
- MT-CO2 (Cytochrome c oxidase subunit 2): enables, ISS; contributes to, ISS
- MT-CO3: enables, ISS

damaged DNA binding (molecular function, GO:0003684)
- APEX1: enables, ISS

double-stranded DNA 3'-5' DNA exonuclease activity (molecular function, GO:0008311)
- APEX1: enables, ISS

double-stranded DNA binding (molecular function, GO:0003690)
- PQBP1: enables, ISS

extracellular matrix binding (molecular function, GO:0050840)
- ADGRG1: enables, ISS

follicle-stimulating hormone activity (molecular function, GO:0016913)
- FSHB: enables, ISS

galactoside 2-alpha-L-fucosyltransferase activity (molecular function, GO:0008107)
- FUT2: enables, ISS

gap junction channel activity (molecular function, GO:0005243)
- GJB2: enables, ISS

glutathione peroxidase activity (molecular function, GO:0004602)
- GPX4: enables, ISS
- GPX3 (Glutathione peroxidase 3): enables, ISS
- GPX2 (Glutathione peroxidase 2): enables, ISS
- GPX1: enables, ISS

heparan sulfate binding (molecular function, GO:1904399)
- PPIA: enables, ISS

heparan sulfate proteoglycan binding (molecular function, GO:0043395)
- APOE: enables, ISS

heparin binding (molecular function, GO:0008201)
- ADGRG1: enables, ISS
- ANG: enables, ISS
- APOE: enables, ISS

histamine receptor activity (molecular function, GO:0004969)
- HRH1: enables, ISS

histone binding (molecular function, GO:0042393)
- ATRX: enables, ISS

hormone activity (molecular function, GO:0005179)
- BGLAP: enables, ISS

identical protein binding (molecular function, GO:0042802)
- ALDH5A1: enables, ISS
- DEFB1: enables, ISS
- MSTN: enables, ISS
- APOE: enables, ISS
- GPX3: enables, ISS

integrin binding (molecular function, GO:0005178)
- PPIA: enables, ISS

interleukin-1 binding (molecular function, GO:0019966)
- IL1RAPL1: NOT enables, ISS

lactosylceramide 4-alpha-galactosyltransferase activity (molecular function, GO:0050512)
- A4GALT (Lactosylceramide 4-alpha-galactosyltransferase): enables, ISS

lipopolysaccharide binding (molecular function, GO:0001530)
- DEFB118: enables, ISS

lipopolysaccharide immune receptor activity (molecular function, GO:0001875)
- TLR4: enables, ISS

low-density lipoprotein particle binding (molecular function, GO:0030169)
- PCSK9: enables, ISS

low-density lipoprotein particle receptor binding (molecular function, GO:0050750)
- APOE: enables, ISS

manganese ion binding (molecular function, GO:0030145)
- SOD2: enables, ISS

mast cell secretagogue receptor activity (molecular function, GO:1990595)
- MRGPRX2: enables, ISS

metalloendopeptidase inhibitor activity (molecular function, GO:0008191)
- NGF (Beta-nerve growth factor): enables, ISS

methyl-CpG binding (molecular function, GO:0008327)
- CDX1: enables, ISS

microtubule binding (molecular function, GO:0008017)
- MAPT: enables, ISS

mitochondrial large ribosomal subunit binding (molecular function, GO:0140978)
- NDUFAB1: enables, ISS

nitrite reductase activity (molecular function, GO:0098809)
- MB: enables, ISS

nuclear estrogen receptor binding (molecular function, GO:0030331)
- DNAAF4: enables, ISS

nuclear receptor binding (molecular function, GO:0016922)
- NR0B1: enables, ISS

oligosaccharide binding (molecular function, GO:0070492)
- SELL: enables, ISS

oxidoreductase activity (molecular function, GO:0016491)
- APEX1: enables, ISS

oxygen carrier activity (molecular function, GO:0005344)
- MB: enables, ISS

oxygen sensor activity (molecular function, GO:0019826)
- NDUFS2: enables, ISS

pattern recognition receptor activity (molecular function, GO:0038187)
- TRIM5: enables, ISS

peptidyl-prolyl cis-trans isomerase activity (molecular function, GO:0003755)
- PPIA: enables, ISS

peroxidase activity (molecular function, GO:0004601)
- MB: enables, ISS

phospholipid-hydroperoxide glutathione peroxidase activity (molecular function, GO:0047066)
- GPX4: enables, ISS
- GPX2: enables, ISS
- GPX1: enables, ISS

prostaglandin-D synthase activity (molecular function, GO:0004667)
- PTGDS: enables, ISS

protein domain specific binding (molecular function, GO:0019904)
- NR0B1: enables, ISS

protein heterodimerization activity (molecular function, GO:0046982)
- ZHX1: enables, ISS

protein homodimerization activity (molecular function, GO:0042803)
- ANG: enables, ISS
- FOXP2: enables, ISS
- NR0B1: enables, ISS

protein phosphatase 2B binding (molecular function, GO:0030346)
- SOD1: enables, ISS

protein-containing complex binding (molecular function, GO:0044877)
- MYC: enables, ISS

protein-folding chaperone binding (molecular function, GO:0051087)
- SOD1: enables, ISS

proton channel activity (molecular function, GO:0015252)
- MT-ATP6: enables, ISS

quinol-cytochrome-c reductase activity (molecular function, GO:0008121)
- UQCRFS1: enables, ISS

receptor antagonist activity (molecular function, GO:0048019)
- ASIP: enables, ISS

retinoid binding (molecular function, GO:0005501)
- PTGDS: enables, ISS

selenium binding (molecular function, GO:0008430)
- GPX3: enables, ISS

sequence-specific DNA binding (molecular function, GO:0043565)
- SOX9: enables, ISS
- MEOX1: enables, ISS

serine-type endopeptidase activity (molecular function, GO:0004252)
- C2: enables, ISS
- CFB: enables, ISS

signaling receptor binding (molecular function, GO:0005102)
- ANG: enables, ISS

structural constituent of bone (molecular function, GO:0008147)
- BGLAP: enables, ISS

succinate-semialdehyde dehydrogenase (NAD+) activity (molecular function, GO:0004777)
- ALDH5A1: enables, ISS

superoxide dismutase activity (molecular function, GO:0004784)
- SOD1: enables, ISS
- SOD2: enables, ISS

tRNA-specific ribonuclease activity (molecular function, GO:0004549)
- ANG: enables, ISS

transcription cis-regulatory region binding (molecular function, GO:0000976)
- CDX1: enables, ISS

transcription coactivator activity (molecular function, GO:0003713)
- BRCA1: enables, ISS

translation factor activity, RNA binding (molecular function, GO:0008135)
- Q2VIR0: enables, ISS

translation initiation factor activity (molecular function, GO:0003743)
- Q2VIR0: enables, ISS

type 1 melanocortin receptor binding (molecular function, GO:0070996)
- ASIP: enables, ISS

ubiquitin protein ligase activity (molecular function, GO:0061630)
- BRCA1: enables, ISS

ubiquitin-protein transferase activity (molecular function, GO:0004842)
- TRIM5: enables, ISS
- BRCA1: enables, ISS

very-low-density lipoprotein particle binding (molecular function, GO:0034189)
- PCSK9: enables, ISS

zinc ion binding (molecular function, GO:0008270)
- SOD1: enables, ISS

BRCA1-BARD1 complex (cellular component, GO:0031436)
- BRCA1: part of, ISS

Golgi apparatus (cellular component, GO:0005794)
- PCSK9: located in, ISS
- PTGDS: located in, ISS
- PRNP: located in, ISS
- FUT6: located in, ISS

Golgi membrane (cellular component, GO:0000139)
- MR1 (Major histocompatibility complex class I-related gene protein): located in, ISS

P-body (cellular component, GO:0000932)
- TRIM5: located in, ISS
- APOBEC3G: located in, ISS
- APOBEC3H: located in, ISS

PML body (cellular component, GO:0016605)
- Q15JD9: located in, ISS

angiogenin-PRI complex (cellular component, GO:0032311)
- ANG: part of, ISS

apical part of cell (cellular component, GO:0045177)
- C5AR1: located in, ISS

axon (cellular component, GO:0030424)
- PRSS12: located in, ISS
- MAPT: located in, ISS

basement membrane (cellular component, GO:0005604)
- ANG: located in, ISS

basolateral plasma membrane (cellular component, GO:0016323)
- C5AR1: located in, ISS
- RHBG: located in, ISS
- CHRM3: located in, ISS

cell surface (cellular component, GO:0009986)
- PCSK9: located in, ISS
- C2: located in, ISS
- CFB: located in, ISS
- MBL2 (Mannose-binding protein C): located in, ISS
- KLRK1: located in, ISS

centriole (cellular component, GO:0005814)
- CCHCR1 (Coiled-coil alpha-helical rod protein 1): located in, ISS

chromosome (cellular component, GO:0005694)
- TNP2: located in, ISS
- PRM2: located in, ISS
- BRCA1: located in, ISS
- MYC: located in, ISS

chromosome, telomeric region (cellular component, GO:0000781)
- ATRX: located in, ISS
- ZSCAN4: located in, ISS

classical-complement-pathway C3/C5 convertase complex (cellular component, GO:0005601)
- C2: part of, ISS

connexin complex (cellular component, GO:0005922)
- GJB2: part of, ISS

cornified envelope (cellular component, GO:0001533)
- IVL: located in, ISS

cytoplasm (cellular component, GO:0005737)
- PCSK9: located in, ISS
- UBA52 (Ubiquitin-ribosomal protein eL40 fusion protein): located in, ISS
- OPHN1: located in, ISS
- MAPT: located in, ISS
- GPX4: located in, ISS
- TRIM5: located in, ISS
- PPIA: located in, ISS
- APOBEC1: located in, ISS
- HTATIP2 (Protein HTATIP2): located in, ISS
- SOD1: located in, ISS
- ANG: is active in, ISS
- MEOX1: located in, ISS
- NDUFA13: located in, ISS
- APOBEC3G: located in, ISS
- BRCA1: located in, ISS
- MYD88: located in, ISS
- NR0B1: located in, ISS
- SRY (Sex-determining region Y protein): located in, ISS
- APEX1: located in, ISS
- APOBEC3H: located in, ISS
- BGLAP: located in, ISS
- DNAAF4: located in, ISS
- GPX1: located in, ISS
- MYC: located in, ISS

cytoplasmic ribonucleoprotein granule (cellular component, GO:0036464)
- TRIM5: located in, ISS

cytoplasmic vesicle (cellular component, GO:0031410)
- C5AR1: located in, ISS
- HTR2A (5-hydroxytryptamine receptor 2A): located in, ISS
- SOD1: located in, ISS

cytosol (cellular component, GO:0005829)
- GPX4: located in, ISS
- PPIA: located in, ISS
- SOD1: located in, ISS
- CLC: located in, ISS
- GPX1: located in, ISS

dendrite (cellular component, GO:0030425)
- MAPT: located in, ISS

dendrite cytoplasm (cellular component, GO:0032839)
- SOD1: located in, ISS

dynein axonemal particle (cellular component, GO:0120293)
- DNAAF4: located in, ISS

early endosome (cellular component, GO:0005769)
- TLR4: located in, ISS
- PCSK9: located in, ISS

early endosome membrane (cellular component, GO:0031901)
- MR1: located in, ISS

endocytic vesicle (cellular component, GO:0030139)
- ANG: located in, ISS

endoplasmic reticulum (cellular component, GO:0005783)
- PCSK9: located in, ISS

endoplasmic reticulum membrane (cellular component, GO:0005789)
- MR1: located in, ISS
- CHRM3: located in, ISS

endosome lumen (cellular component, GO:0031904)
- NGF: located in, ISS

external side of plasma membrane (cellular component, GO:0009897)
- CCR5: located in, ISS

extracellular exosome (cellular component, GO:0070062)
- APOE: located in, ISS

extracellular matrix (cellular component, GO:0031012)
- APOE: located in, ISS

extracellular region (cellular component, GO:0005576)
- DEFB118: located in, ISS
- WNT7A (Protein Wnt-7a): located in, ISS
- ADGRG1: located in, ISS
- PTGDS: located in, ISS
- DEFB1: located in, ISS
- MSTN: located in, ISS
- FSHB: located in, ISS
- LEP: located in, ISS
- DEFB106A (Beta-defensin 106A): located in, ISS
- PPIA: located in, ISS
- DEFB126 (Beta-defensin 126): located in, ISS
- ANG: located in, ISS
- ASIP: located in, ISS
- C2: located in, ISS
- APOE: located in, ISS
- GPX3: located in, ISS
- CFB: located in, ISS
- CAMP: located in, ISS
- NGF: located in, ISS
- MBL2: located in, ISS
- BGLAP: located in, ISS
- C6: located in, ISS
- RNASE6 (Ribonuclease K6): located in, ISS
- FUT6: located in, ISS

extracellular vesicle (cellular component, GO:1903561)
- APOE: located in, ISS

follicle-stimulating hormone complex (cellular component, GO:0016914)
- FSHB: part of, ISS

glial limiting end-foot (cellular component, GO:0097451)
- ADGRG1: located in, ISS

growth cone (cellular component, GO:0030426)
- MAPT: located in, ISS

high-density lipoprotein particle (cellular component, GO:0034364)
- APOE: part of, ISS

intermediate-density lipoprotein particle (cellular component, GO:0034363)
- APOE: part of, ISS

late endosome (cellular component, GO:0005770)
- PCSK9: located in, ISS

late endosome membrane (cellular component, GO:0031902)
- MR1: located in, ISS

lipopolysaccharide receptor complex (cellular component, GO:0046696)
- TLR4: part of, ISS

low-density lipoprotein particle (cellular component, GO:0034362)
- APOE: part of, ISS

lysosome (cellular component, GO:0005764)
- PCSK9: located in, ISS
- RNASE6: located in, ISS

membrane (cellular component, GO:0016020)
- DEFB1: located in, ISS
- DEFB106A: located in, ISS
- NR0B1: located in, ISS

membrane raft (cellular component, GO:0045121)
- ADGRG1: located in, ISS
- PRNP: colocalizes with, ISS
- CD209 (CD209 antigen): located in, ISS

microvesicle (cellular component, GO:1990742)
- DEFB1: located in, ISS

mitochondrial inner membrane (cellular component, GO:0005743)
- MT-ND6: located in, ISS
- MT-ND2: located in, ISS
- NDUFB2 (NADH dehydrogenase [ubiquinone] 1 beta subcomplex subunit 2, mitochondrial): located in, ISS
- COX6C (Cytochrome c oxidase subunit 6C): located in, ISS
- COX7C (Cytochrome c oxidase subunit 7C, mitochondrial): located in, ISS
- COX4I1 (Cytochrome c oxidase subunit 4 isoform 1, mitochondrial): located in, ISS
- NDUFB5 (NADH dehydrogenase [ubiquinone] 1 beta subcomplex subunit 5, mitochondrial): located in, ISS
- NDUFC2 (NADH dehydrogenase [ubiquinone] 1 subunit C2): located in, ISS
- NDUFS7: located in, ISS
- NDUFC1 (NADH dehydrogenase [ubiquinone] 1 subunit C1, mitochondrial): located in, ISS
- MT-ND4: located in, ISS
- MT-ND1: located in, ISS
- NDUFB4 (NADH dehydrogenase [ubiquinone] 1 beta subcomplex subunit 4): located in, ISS
- NDUFV2: located in, ISS
- MT-ND5: located in, ISS
- NDUFB10 (NADH dehydrogenase [ubiquinone] 1 beta subcomplex subunit 10): located in, ISS
- MT-CO2: located in, ISS
- NDUFA11 (NADH dehydrogenase [ubiquinone] 1 alpha subcomplex subunit 11): located in, ISS
- MT-ND3: located in, ISS
- COX5A (Cytochrome c oxidase subunit 5A, mitochondrial): located in, ISS
- NDUFS2: located in, ISS
- NDUFS5: located in, ISS
- NDUFS6 (NADH dehydrogenase [ubiquinone] iron-sulfur protein 6, mitochondrial): located in, ISS
- MT-CYB (Cytochrome b): located in, ISS
- MT-ND4L: located in, ISS
- NDUFB11 (NADH dehydrogenase [ubiquinone] 1 beta subcomplex subunit 11, mitochondrial): located in, ISS
- NDUFA8 (NADH dehydrogenase [ubiquinone] 1 alpha subcomplex subunit 8): located in, ISS
- NDUFB7: located in, ISS
- NDUFB1 (NADH dehydrogenase [ubiquinone] 1 beta subcomplex subunit 1): located in, ISS
- NDUFA13: located in, ISS
- NDUFV3 (NADH dehydrogenase [ubiquinone] flavoprotein 3, mitochondrial): located in, ISS
- NDUFV1: located in, ISS
- NDUFA2 (NADH dehydrogenase [ubiquinone] 1 alpha subcomplex subunit 2): located in, ISS
- NDUFS8: located in, ISS
- NDUFA7 (NADH dehydrogenase [ubiquinone] 1 alpha subcomplex subunit 7): located in, ISS
- NDUFB8 (NADH dehydrogenase [ubiquinone] 1 beta subcomplex subunit 8, mitochondrial): located in, ISS
- COX8A (Cytochrome c oxidase subunit 8A, mitochondrial): located in, ISS
- NDUFS3: located in, ISS
- COXFA4 (Cytochrome c oxidase subunit FA4): located in, ISS
- NDUFS1: located in, ISS
- NDUFA12 (NADH dehydrogenase [ubiquinone] 1 alpha subcomplex subunit 12): located in, ISS
- NDUFA6: located in, ISS
- NDUFA5 (NADH dehydrogenase [ubiquinone] 1 alpha subcomplex subunit 5): located in, ISS
- NDUFB3 (NADH dehydrogenase [ubiquinone] 1 beta subcomplex subunit 3): located in, ISS
- NDUFB6 (NADH dehydrogenase [ubiquinone] 1 beta subcomplex subunit 6): located in, ISS
- NDUFS4: located in, ISS
- MT-CO3: located in, ISS

mitochondrial intermembrane space (cellular component, GO:0005758)
- NDUFS5: located in, ISS
- NDUFA8: located in, ISS
- NDUFB7: located in, ISS
- NDUFS1: located in, ISS

mitochondrial matrix (cellular component, GO:0005759)
- NDUFA9: located in, ISS
- NDUFAF1: located in, ISS
- NDUFA10 (NADH dehydrogenase [ubiquinone] 1 alpha subcomplex subunit 10, mitochondrial): located in, ISS

mitochondrial membrane (cellular component, GO:0031966)
- NDUFA13: located in, ISS
- NDUFS3: located in, ISS

mitochondrial outer membrane (cellular component, GO:0005741)
- MSTO1: located in, ISS
- UBB (Polyubiquitin-B): located in, ISS

mitochondrion (cellular component, GO:0005739)
- TAFAZZIN: located in, ISS
- NDUFAF1: located in, ISS
- GPX4: located in, ISS
- MT-CO2: located in, ISS
- UQCRFS1: located in, ISS
- SOD1: located in, ISS
- NDUFS2: located in, ISS
- NDUFS5: located in, ISS
- NDUFAB1: located in, ISS
- NDUFA8: located in, ISS
- NDUFA13: located in, ISS
- APEX1: located in, ISS
- NDUFS8: located in, ISS
- NDUFS1: located in, ISS
- GPX1: located in, ISS

multivesicular body, internal vesicle (cellular component, GO:0097487)
- APOE: located in, ISS

neuronal cell body (cellular component, GO:0043025)
- SOD1: located in, ISS

nuclear membrane (cellular component, GO:0031965)
- PTGDS: located in, ISS

nuclear speck (cellular component, GO:0016607)
- PQBP1: located in, ISS
- AFF2: located in, ISS
- SRY: located in, ISS
- APEX1: located in, ISS

nucleolus (cellular component, GO:0005730)
- ANG: located in, ISS
- APEX1: located in, ISS
- MYC: located in, ISS
- Q15JD9: located in, ISS

nucleoplasm (cellular component, GO:0005654)
- NDUFA13: located in, ISS
- APEX1: located in, ISS
- MYC: located in, ISS
- Q15JD9: located in, ISS

nucleosome (cellular component, GO:0000786)
- TNP2: part of, ISS

nucleus (cellular component, GO:0005634)
- TNP2: located in, ISS
- SOX9: located in, ISS
- TRIM5: located in, ISS
- PPIA: located in, ISS
- APOBEC1: located in, ISS
- PRM2: located in, ISS
- ZHX1: is active in, ISS
- SOD1: located in, ISS
- ANG: located in, ISS; is active in, ISS
- MEOX1: located in, ISS
- NDUFA13: located in, ISS
- APOBEC3G: located in, ISS
- BRCA1: located in, ISS
- MYD88: located in, ISS
- NR0B1: located in, ISS
- SRY: located in, ISS
- APEX1: located in, ISS
- APOBEC3H: located in, ISS
- DNAAF4: located in, ISS
- MYC: located in, ISS

plasma membrane (cellular component, GO:0005886)
- TLR4: located in, ISS
- HRH1: located in, ISS
- PRSS12: located in, ISS
- ADGRG1: located in, ISS
- HTR1A: located in, ISS
- MR1: located in, ISS
- CD22 (B-cell receptor CD22): located in, ISS
- CCR5: located in, ISS
- MAPT: located in, ISS
- CD8B (T-cell surface glycoprotein CD8 beta chain): located in, ISS
- CD8A (T-cell surface glycoprotein CD8 alpha chain): located in, ISS
- FPR2 (N-formyl peptide receptor 2): located in, ISS
- MC1R (Melanocyte-stimulating hormone receptor): located in, ISS
- C5AR1: located in, ISS
- HTR2A: located in, ISS
- GJB2: located in, ISS
- MRGPRX2: located in, ISS
- TAS2R16 (Taste receptor type 2 member 16): located in, ISS
- SOD1: colocalizes with, ISS
- PRNP: located in, ISS
- SELL: located in, ISS
- RHBG: located in, ISS
- FPR1: located in, ISS
- KLRD1: located in, ISS
- IL1RAPL1: located in, ISS
- RHAG: located in, ISS
- FPR3 (N-formyl peptide receptor 3): located in, ISS
- CHRM3: located in, ISS

postsynapse (cellular component, GO:0098794)
- OPHN1: located in, ISS

presynapse (cellular component, GO:0098793)
- OPHN1: located in, ISS
- HTR2A: located in, ISS

protein-containing complex (cellular component, GO:0032991)
- SOX9: part of, ISS
- SOD1: part of, ISS

proton-transporting ATP synthase complex (cellular component, GO:0045259)
- MT-ATP6: part of, ISS
- MT-ATP8 (ATP synthase protein 8): part of, ISS

respiratory chain complex (cellular component, GO:0098803)
- NDUFA13: located in, ISS

respiratory chain complex I (cellular component, GO:0045271)
- NDUFB2: part of, ISS
- NDUFA9: part of, ISS
- NDUFB5: part of, ISS
- NDUFC2: part of, ISS
- NDUFS7: part of, ISS
- NDUFC1: part of, ISS
- NDUFB4: part of, ISS
- NDUFV2: part of, ISS
- NDUFA10: part of, ISS
- NDUFB10: part of, ISS
- NDUFA11: part of, ISS
- NDUFS2: part of, ISS
- NDUFS5: part of, ISS
- NDUFS6: part of, ISS
- NDUFAB1: part of, ISS
- MT-ND4L: part of, ISS
- NDUFB11: part of, ISS
- NDUFA8: part of, ISS
- NDUFB7: part of, ISS
- NDUFB1: part of, ISS
- NDUFA13: part of, ISS
- NDUFV3: part of, ISS
- NDUFV1: part of, ISS
- NDUFA2: part of, ISS
- NDUFS8: part of, ISS
- NDUFA7: part of, ISS
- NDUFB8: part of, ISS
- NDUFS3: part of, ISS
- NDUFS1: part of, ISS
- NDUFA12: part of, ISS
- NDUFA6: part of, ISS
- NDUFA5: part of, ISS
- NDUFB3: part of, ISS
- NDUFB6: part of, ISS
- NDUFS4: part of, ISS

respiratory chain complex IV (cellular component, GO:0045277)
- MT-CO2: part of, ISS
- COXFA4: part of, ISS
- MT-CO3: part of, ISS

ribonucleoprotein complex (cellular component, GO:1990904)
- APOBEC3G: part of, ISS

ribosome (cellular component, GO:0005840)
- NR0B1: located in, ISS

rough endoplasmic reticulum (cellular component, GO:0005791)
- PTGDS: located in, ISS

sarcoplasm (cellular component, GO:0016528)
- MB: located in, ISS

spectrin-associated cytoskeleton (cellular component, GO:0014731)
- RHBG: located in, ISS

sperm midpiece (cellular component, GO:0097225)
- DEFB1: located in, ISS

symbiont cell surface (cellular component, GO:0106139)
- C2: is active in, ISS
- CFB: is active in, ISS
- MBL2: is active in, ISS

tubulin complex (cellular component, GO:0045298)
- MAPT: part of, ISS

very-low-density lipoprotein particle (cellular component, GO:0034361)
- APOE: part of, ISS

vesicle (cellular component, GO:0031982)
- CAMP: located in, ISS
